# RIPK2 (receptor interacting serine/threonine kinase 2)

Organism: Homo sapiens
Source: KEA3, PhosD.All library
Content: substrates predicted by PhosD

Predicted substrates (149):
- ABI1 (abl interactor 1)
- ABL1 (ABL proto-oncogene 1, non-receptor tyrosine kinase)
- ABL2 (ABL proto-oncogene 2, non-receptor tyrosine kinase)
- AKT3 (AKT serine/threonine kinase 3)
- ALK (ALK receptor tyrosine kinase)
- ARHGAP32 (Rho GTPase activating protein 32)
- ASAP1 (ArfGAP with SH3 domain, ankyrin repeat and PH domain 1)
- ASAP2 (ArfGAP with SH3 domain, ankyrin repeat and PH domain 2)
- BCAR1 (BCAR1 scaffold protein, Cas family member)
- BCL10 (BCL10 immune signaling adaptor)
- BCR (BCR activator of RhoGEF and GTPase)
- BIRC2 (baculoviral IAP repeat containing 2)
- BIRC3 (baculoviral IAP repeat containing 3)
- BMPR2 (bone morphogenetic protein receptor type 2)
- BMX (BMX non-receptor tyrosine kinase)
- BUB1 (BUB1 mitotic checkpoint serine/threonine kinase)
- CARD16 (caspase recruitment domain family member 16)
- CARD6 (caspase recruitment domain family member 6)
- CASP1 (caspase 1)
- CASP8 (caspase 8)
- CASS4 (Cas scaffold protein family member 4)
- CBL (Cbl proto-oncogene)
- CBLB (Cbl proto-oncogene B)
- CBLC (Cbl proto-oncogene C)
- CDK6 (cyclin dependent kinase 6)
- CDKL3 (cyclin dependent kinase like 3)
- CFLAR (CASP8 and FADD like apoptosis regulator)
- CHUK (component of inhibitor of nuclear factor kappa B kinase complex)
- CRK (CRK proto-oncogene, adaptor protein)
- CRKL (CRK like proto-oncogene, adaptor protein)
- DOCK1 (dedicator of cytokinesis 1)
- DOCK3 (dedicator of cytokinesis 3)
- EEF2K (eukaryotic elongation factor 2 kinase)
- EFS (embryonal Fyn-associated substrate)
- EGFR (epidermal growth factor receptor)
- EPHA3 (EPH receptor A3)
- EPHB2 (EPH receptor B2)
- EPHB3 (EPH receptor B3)
- ERBB2 (erb-b2 receptor tyrosine kinase 2)
- ERBB3 (erb-b2 receptor tyrosine kinase 3)
- ERBB4 (erb-b2 receptor tyrosine kinase 4)
- FAS (Fas cell surface death receptor)
- FGFR1 (fibroblast growth factor receptor 1)
- FLT1 (fms related receptor tyrosine kinase 1)
- FYN (FYN proto-oncogene, Src family tyrosine kinase)
- GRB2 (growth factor receptor bound protein 2)
- GRK2 (G protein-coupled receptor kinase 2)
- GSK3A (glycogen synthase kinase 3 alpha)
- HLCS (holocarboxylase synthetase)
- IGF1R (insulin like growth factor 1 receptor)
- IKBKB (inhibitor of nuclear factor kappa B kinase subunit beta)
- INPP5D (inositol polyphosphate-5-phosphatase D)
- INPPL1 (inositol polyphosphate phosphatase like 1)
- INSR (insulin receptor)
- IRAK1 (interleukin 1 receptor associated kinase 1)
- ITCH (itchy E3 ubiquitin protein ligase)
- KDR (kinase insert domain receptor)
- KIT (KIT proto-oncogene, receptor tyrosine kinase)
- LCK (LCK proto-oncogene, Src family tyrosine kinase)
- LRRK2 (leucine rich repeat kinase 2)
- LYN (LYN proto-oncogene, Src family tyrosine kinase)
- MAP2K4 (mitogen-activated protein kinase kinase 4)
- MAP2K7 (mitogen-activated protein kinase kinase 7)
- MAP3K1 (mitogen-activated protein kinase kinase kinase 1)
- MAP3K11 (mitogen-activated protein kinase kinase kinase 11)
- MAP3K12 (mitogen-activated protein kinase kinase kinase 12)
- MAP3K13 (mitogen-activated protein kinase kinase kinase 13)
- MAP3K2 (mitogen-activated protein kinase kinase kinase 2)
- MAP3K20 (mitogen-activated protein kinase kinase kinase 20)
- MAP3K3 (mitogen-activated protein kinase kinase kinase 3)
- MAP3K4 (mitogen-activated protein kinase kinase kinase 4)
- MAP3K5 (mitogen-activated protein kinase kinase kinase 5)
- MAP3K7 (mitogen-activated protein kinase kinase kinase 7)
- MAP4K1 (mitogen-activated protein kinase kinase kinase kinase 1)
- MAP4K5 (mitogen-activated protein kinase kinase kinase kinase 5)
- MAPK1 (mitogen-activated protein kinase 1)
- MAPK14 (mitogen-activated protein kinase 14)
- MAPK3 (mitogen-activated protein kinase 3)
- MAPK4 (mitogen-activated protein kinase 4)
- MAPK8 (mitogen-activated protein kinase 8)
- MAPK8IP1 (mitogen-activated protein kinase 8 interacting protein 1)
- MAPK8IP2 (mitogen-activated protein kinase 8 interacting protein 2)
- MAPK9 (mitogen-activated protein kinase 9)
- MET (MET proto-oncogene, receptor tyrosine kinase)
- MKNK2 (MAPK interacting serine/threonine kinase 2)
- MTOR (mechanistic target of rapamycin kinase)
- NCF4 (neutrophil cytosolic factor 4)
- NCK1 (NCK adaptor protein 1)
- NCKIPSD (NCK interacting protein with SH3 domain)
- NEDD9 (neural precursor cell expressed, developmentally down-regulated 9)
- NGFR (nerve growth factor receptor)
- NOD1 (nucleotide binding oligomerization domain containing 1)
- NOD2 (nucleotide binding oligomerization domain containing 2)
- NTRK1 (neurotrophic receptor tyrosine kinase 1)
- PDGFRA (platelet derived growth factor receptor alpha)
- PDGFRB (platelet derived growth factor receptor beta)
- PDPK1 (3-phosphoinositide dependent protein kinase 1)
- PEAK1 (pseudopodium enriched atypical kinase 1)
- PIK3C2B (phosphatidylinositol-4-phosphate 3-kinase catalytic subunit type 2 beta)
- PIK3CA (phosphatidylinositol-4,5-bisphosphate 3-kinase catalytic subunit alpha)
- PIK3CB (phosphatidylinositol-4,5-bisphosphate 3-kinase catalytic subunit beta)
- PIK3CD (phosphatidylinositol-4,5-bisphosphate 3-kinase catalytic subunit delta)
- PIK3R1 (phosphoinositide-3-kinase regulatory subunit 1)
- PIK3R2 (phosphoinositide-3-kinase regulatory subunit 2)
- PIK3R3 (phosphoinositide-3-kinase regulatory subunit 3)
- PKMYT1 (protein kinase, membrane associated tyrosine/threonine 1)
- PLCB1 (phospholipase C beta 1)
- PRKCB (protein kinase C beta)
- PRKCD (protein kinase C delta)
- PRKCQ (protein kinase C theta)
- PRKCZ (protein kinase C zeta)
- PRKD1 (protein kinase D1)
- PRKDC (protein kinase, DNA-activated, catalytic subunit)
- PRMT2 (protein arginine methyltransferase 2)
- PTK2 (protein tyrosine kinase 2)
- PTK2B (protein tyrosine kinase 2 beta)
- PTPN11 (protein tyrosine phosphatase non-receptor type 11)
- PTPN6 (protein tyrosine phosphatase non-receptor type 6)
- RAF1 (Raf-1 proto-oncogene, serine/threonine kinase)
- RASGRP3 (RAS guanyl releasing protein 3)
- RASSF1 (Ras association domain family member 1)
- RET (ret proto-oncogene)
- RIN3 (Ras and Rab interactor 3)
- RIPK1 (receptor interacting serine/threonine kinase 1)
- RIPK2 (receptor interacting serine/threonine kinase 2)
- RPS6KB1 (ribosomal protein S6 kinase B1)
- SH3KBP1 (SH3 domain containing kinase binding protein 1)
- SHANK2 (SH3 and multiple ankyrin repeat domains 2)
- SHANK3 (SH3 and multiple ankyrin repeat domains 3)
- SHB (SH2 domain containing adaptor protein B)
- SHC1 (SHC adaptor protein 1)
- SMURF1 (SMAD specific E3 ubiquitin protein ligase 1)
- SOCS1 (suppressor of cytokine signaling 1)
- SRC (SRC proto-oncogene, non-receptor tyrosine kinase)
- SRPK1 (SRSF protein kinase 1)
- STAT1 (signal transducer and activator of transcription 1)
- STAT3 (signal transducer and activator of transcription 3)
- STAT5A (signal transducer and activator of transcription 5A)
- STAT5B (signal transducer and activator of transcription 5B)
- TNFRSF1A (TNF receptor superfamily member 1A)
- TNK2 (tyrosine kinase non receptor 2)
- TP53BP2 (tumor protein p53 binding protein 2)
- TRIB3 (tribbles pseudokinase 3)
- UBASH3A (ubiquitin associated and SH3 domain containing A)
- UBASH3B (ubiquitin associated and SH3 domain containing B)
- VAV1 (vav guanine nucleotide exchange factor 1)
- VRK2 (VRK serine/threonine kinase 2)
- WEE1 (WEE1 G2 checkpoint kinase)
- ZAP70 (zeta chain of T cell receptor associated protein kinase 70)
